# PMC11525618-mmc1.pdf-150-FOXC1_FOXC1

Organism: Homo sapiens
Source: Harmonizome dataset Rummagene Transcription Factor Associations 2026
Set type: transcription factor
Association: gene-transcription factor associations from automated text-mining of biomedical literature
Measurement: association by text-mining

Genes (38):
IRF1, EZH2, NR2F6, E2F6, BCLAF1, ETV4, USF2, CREB1, TFDP1, ELF2, POLR2A, KDM5A, CREB3L2, RXRA, CHD2, EP300, CREB3L1, SMARCA4, CEBPB, NR3C1, MAFK, POLE3, JUND, TAF7, BCL3,
ETV6, ELF1, GABPA, FOXA1, ZBTB7B, EGR3, ELK3, SREBF2, GTF2F1, ATF1, SMAD5, ATF3, TAF1

Study: PMC11525618
